# corpus callosum agenesis-intellectual disability-coloboma-micrognathia syndrome

Organism: Caenorhabditis elegans
Source: Alliance of Genome Resources disease annotations
Evidence codes: IEA electronic annotation

A syndromic X-linked intellectual disability characterized by agenesis of the corpus callosum, intellectual disability, ocular coloboma, micrognathia, sensorineural hearing loss, skeletal anomalies, and short stature that has material basis in mutation in the IGBP1 gene on chromosome Xq13.1.

Associated genes (1):
- ppfr-4 (Serine/threonine-protein phosphatase 4 regulatory subunit ppfr-4): implicated via orthology, IEA based on IGBP1 (Hsa)

Identifier: DOID:0060816
Synonyms: agenesis of corpus callosum with impaired intellectual development, ocular coloboma, and micrognathia; agenesis of corpus callosum with mental retardation, ocular coloboma and micrognathia; Graham-Cox syndrome; IGBP1-related condition; MENTAL RETARDATION, X-LINKED, SYNDROMIC 28; MRXS28
Parent terms: is a syndromic X-linked intellectual disability; is a coloboma; is a Agenesis of Corpus Callosum; is a Micrognathism
